Organism: Xenopus tropicalis
Source: Alliance of Genome Resources disease annotations
Evidence codes: IEA electronic annotation

Associated genes (11):
- cyp2a6.10 (cytochrome P450 family 2 subfamily A member 6 gene 10): implicated via orthology, IEA based on CYP2A6 (Hsa)
- cyp2a6.3 (cytochrome P450 family 2 subfamily A member 6 gene 3): implicated via orthology, IEA based on CYP2A6 (Hsa)
- cyp2a6.4 (cytochrome P450 family 2 subfamily A member 6 gene 4): implicated via orthology, IEA based on CYP2A6 (Hsa)
- cyp2a6.5 (cytochrome P450 family 2 subfamily A member 6 gene 5): implicated via orthology, IEA based on CYP2A6 (Hsa)
- cyp2a6.6 (cytochrome P450 family 2 subfamily A member 6 gene 6): implicated via orthology, IEA based on CYP2A6 (Hsa)
- cyp2a6.7 (cytochrome P450 family 2 subfamily A member 6 gene 7): implicated via orthology, IEA based on CYP2A6 (Hsa)
- cyp2a6.8 (cytochrome P450 family 2 subfamily A member 6 gene 8): implicated via orthology, IEA based on CYP2A6 (Hsa)
- cyp2a6.9 (cytochrome P450 family 2 subfamily A member 6 gene 9): implicated via orthology, IEA based on CYP2A6 (Hsa)
- cyp2g1 (cytochrome P450 family 2 subfamily G member 1): implicated via orthology, IEA based on CYP2A6 (Hsa)
- cyp2h2 (cytochrome P450 2H2 gene 1): implicated via orthology, IEA based on CYP2A6 (Hsa)
- vkorc1 (vitamin K epoxide reductase complex, subunit 1): implicated via orthology, IEA based on VKORC1 (Hsa)

Disease: warfarin resistance
An inherited metabolic disorder that is characterized by a high tolerance for the drug warfarin.
Identifier: DOID:0080665
Synonyms: Coumarin Resistance; poor metabolism of coumarin
Parent terms: is a inherited metabolic disorder
